# MARK3 (microtubule affinity regulating kinase 3)

Organism: Homo sapiens
Source: PTMsigDB
Category: kinase substrate sites curated by PhosphoSitePlus

Substrates and sites (6):
- ARHGEF2 (Rho/Rac guanine nucleotide exchange factor 2): S151
- CDC25C (cell division cycle 25C): S216
- FEZ1 (fasciculation and elongation protein zeta 1): S58
- MEF2C (myocyte enhancer factor 2C): S222
- PPP1R2 (protein phosphatase 1 regulatory inhibitor subunit 2): S72
- TNK1 (tyrosine kinase non receptor 1): S502
